# regulation of neuron projection regeneration (GO:0070570)

Organism: Mus musculus
Source: miEAA, GO Annotations indirect mature

microRNAs (18):
mmu-miR-669f-3p mmu-miR-374b-5p mmu-miR-695 mmu-miR-466f-3p mmu-miR-344e-3p mmu-miR-741-3p mmu-miR-362-3p mmu-miR-329-3p mmu-miR-3473a mmu-miR-344d-3p mmu-miR-1943-5p mmu-miR-466l-3p mmu-miR-185-5p mmu-miR-369-3p mmu-miR-466i-3p mmu-miR-1958 mmu-miR-882 mmu-miR-410-3p
